GO term: cis-Golgi network
Species: Macaca mulatta
Database: Gene Ontology annotations
Description: The network of interconnected tubular and cisternal structures located at the convex side of the Golgi apparatus, which abuts the endoplasmic reticulum.
Identifier: GO:0005801
Synonyms: cis Golgi network
Parent terms: is a intracellular membrane-bounded organelle; part of Golgi apparatus
Child terms with annotated genes: cis-Golgi network membrane (33)
Aspect: cellular component
Evidence codes: IBA biological aspect of ancestor; IEA electronic annotation; ISS sequence or structural similarity

Genes annotated directly (5):
- ANGEL1 (angel homolog 1): located in, IEA; ISS
- BET1 (Bet1 golgi vesicular membrane trafficking protein): part of, IEA
- GOLGA2 (golgin A2): is active in, IBA | located in, IEA; ISS
- LRPAP1 (LDL receptor related protein associated protein 1): located in, IEA | is active in, IBA
- LOC713596 (golgin subfamily A member 6C): located in, IEA | is active in, IBA

Genes annotated directly: located in, IEA (33):
AZIN2, B3GAT3, BCL9, COG3, FKTN, GBF1, GOLGA5, GOSR1, HOOK3, IFT20, KDELR1, LIMK2, LOC100427218, MAN2A1, NKPD1, PIK3R1, RAB30, RAB3GAP1, RER1, RETREG1, SCFD1, SCYL1, TMED5, TRAPPC1, TRAPPC11,
TRAPPC3, TRAPPC3L, TRAPPC4, TRAPPC5, TRAPPC6A, TRIP11, UBXN2A, YIPF6

Genes annotated directly: is active in, IBA | located in, IEA (12):
- LOC695266
- LOC716687 (golgin subfamily A member 6C)
- LOC722977 (golgin subfamily A member 8M)
- LOC715898 (golgin subfamily A member 6C)
- TRAPPC6B (trafficking protein particle complex subunit 6B)
- LOC706794 (golgin subfamily A member 6C-like)
- AKAP9 (A-kinase anchoring protein 9)
- F7GDU5
- LOC114679463 (golgin subfamily A member 6C-like)
- LOC100430266 (golgin subfamily A member 8J)
- LOC698672 (golgin subfamily A member 8C)
- LOC707197 (golgin subfamily A member 6C)

Genes annotated directly: is active in, IBA (9):
A0A5F7ZAX7, GOLGB1, KDELR2, KDELR3, LOC100427840, LOC720574, MAP6, MAP6D1, SLC35H1

Further genes annotated to more specific terms (28):
ATP2C1, BOK, ERGIC3, EXT1, EXT2, GOSR2, MPPE1, NDC1, NUCB1, PLEKHA8, PMEL, RAB18, RHBDD2, RNF183, SEC22B, SLC39A7, TICAM2, TMED1, TMED2, TMED3, TMED7, TMEM165, YIPF1, YIPF2, YIPF3,
YIPF4, YIPF5, ZFPL1
